Organism: Rattus norvegicus
Source: Alliance of Genome Resources disease annotations
Evidence codes: IEA electronic annotation

Associated genes (1):
- Phox2a (paired-like homeobox 2a): implicated via orthology, IEA based on PHOX2A (Hsa)

Disease: congenital fibrosis of the extraocular muscles 2
A congenital fibrosis of the extraocular muscles that is characterized by bilateral ptosis and restrictive ophthalmoplegia with the globes fixed in extreme abduction (exotropia) and that has material basis in homozygous mutation in the ARIX gene on chromosome 11q13.
Identifier: DOID:0081016
Synonyms: CFEOM2; congenital fibrosis of extraocular muscles 2; FEOM2 LOCUS
Parent terms: is a autosomal recessive disease; is a ptosis; is a congenital fibrosis of the extraocular muscles; is a Hereditary Eye Diseases
